Organism: Homo sapiens
Source: Probes & Drugs

Targets (9):
- ALDH1A1 (aldehyde dehydrogenase 1 family member A1): biochemical pActivity 5.05
- ALOX15 (arachidonate 15-lipoxygenase): biochemical pActivity 6.1
- FBXO3 (F-box protein 3): biochemical pActivity 5.2
- GAA (alpha glucosidase): biochemical pActivity 5.25
- KDM4E (lysine demethylase 4E): biochemical pActivity 4.6
- L3MBTL1 (L3MBTL histone methyl-lysine binding protein 1): biochemical pActivity 4.55
- MAPT (microtubule associated protein tau): biochemical pActivity 4.93
- PTPN11 (protein tyrosine phosphatase non-receptor type 11): biochemical pActivity 5.25
- TGR: biochemical pActivity 4.5

Compound: PD231454
